# Kmt2c (lysine (K)-specific methyltransferase 2C)

Organism: Mus musculus
Source: TransmiR v3, ChIP-seq

Level 1: binding at a predicted promoter (184):
mmu-mir-8091 mmu-mir-6932 mmu-mir-3098 mmu-mir-101c mmu-mir-1195 mmu-mir-6368 mmu-mir-1898 mmu-mir-3101 mmu-mir-6402 mmu-mir-184 mmu-mir-3063 mmu-mir-1946b mmu-mir-362 mmu-mir-3059 mmu-mir-106a mmu-mir-3620 mmu-mir-124-2 mmu-mir-7211 mmu-mir-12182 mmu-mir-6991 mmu-mir-1968 mmu-mir-1983 mmu-mir-3058 mmu-mir-7054 mmu-mir-12192
mmu-mir-6956 mmu-mir-130a mmu-mir-7061 mmu-mir-5621 mmu-mir-7043 mmu-mir-1247 mmu-mir-152 mmu-mir-6896 mmu-mir-7031 mmu-mir-10b mmu-mir-6394 mmu-mir-8112 mmu-mir-681 mmu-mir-5135 mmu-mir-5620 mmu-mir-6957 mmu-mir-1191b mmu-mir-6369 mmu-mir-6995 mmu-mir-675 mmu-mir-28a mmu-mir-12180 mmu-mir-138-2 mmu-mir-3086 mmu-mir-181c
mmu-mir-6391 mmu-mir-7005 mmu-mir-1963 mmu-mir-7671 mmu-mir-1951 mmu-mir-12206 mmu-mir-6944 mmu-mir-181d mmu-mir-692-2 mmu-mir-9768 mmu-mir-6899 mmu-mir-6958 mmu-let-7g mmu-mir-18b mmu-mir-500 mmu-mir-6967-1 mmu-mir-3967 mmu-mir-3082 mmu-mir-429 mmu-mir-363 mmu-mir-204 mmu-mir-708 mmu-mir-497b mmu-mir-6927 mmu-mir-26b
mmu-mir-3097 mmu-mir-1893 mmu-mir-7237 mmu-mir-7004 mmu-mir-6914 mmu-mir-365-2 mmu-mir-6935 mmu-mir-290b mmu-mir-6349 mmu-mir-6964 mmu-mir-7089 mmu-mir-7679 mmu-mir-9-2 mmu-mir-6973a mmu-mir-6961 mmu-mir-5113 mmu-mir-196b mmu-mir-8120 mmu-mir-501 mmu-mir-7662 mmu-mir-12199 mmu-mir-5615-1 mmu-mir-292b mmu-mir-7118 mmu-mir-340
mmu-mir-7229 mmu-mir-6410 mmu-mir-5136 mmu-mir-701 mmu-mir-12197 mmu-mir-7020 mmu-mir-759 mmu-mir-7042 mmu-mir-6916 mmu-mir-7216 mmu-mir-705 mmu-mir-187 mmu-mir-6392 mmu-mir-12202 mmu-mir-33 mmu-mir-6967-2 mmu-mir-1231 mmu-mir-7047 mmu-mir-126a mmu-mir-135b mmu-mir-343 mmu-mir-7002 mmu-mir-7223 mmu-mir-6915 mmu-mir-5126
mmu-mir-3083b mmu-mir-326 mmu-mir-3095 mmu-mir-6385 mmu-mir-5124a mmu-mir-107 mmu-mir-7021 mmu-mir-1945 mmu-mir-6977 mmu-mir-3965 mmu-mir-3473h mmu-mir-12201 mmu-mir-3079 mmu-mir-1948 mmu-mir-200a mmu-mir-877 mmu-mir-6969 mmu-mir-205 mmu-mir-5125 mmu-mir-1932 mmu-mir-6347 mmu-mir-7035 mmu-mir-19b-2 mmu-mir-709 mmu-mir-188
mmu-mir-142a mmu-mir-12191 mmu-mir-532 mmu-mir-770 mmu-mir-200b mmu-mir-7040 mmu-mir-505 mmu-mir-7011 mmu-mir-5119 mmu-mir-5129 mmu-mir-129-1 mmu-mir-7003 mmu-mir-6413 mmu-mir-9-3 mmu-mir-7212 mmu-mir-499 mmu-mir-6377 mmu-mir-6938 mmu-mir-1936 mmu-mir-706 mmu-mir-1906-1 mmu-mir-6539 mmu-mir-5618 mmu-mir-22 mmu-mir-1843b
mmu-mir-7082 mmu-mir-6769b mmu-mir-6372 mmu-mir-7044 mmu-mir-137 mmu-mir-20b mmu-mir-92a-2 mmu-mir-6236 mmu-mir-7001

Level 2: binding at a promoter supported by high-throughput data (136):
mmu-let-7e, mmu-mir-125a, mmu-mir-1306, mmu-mir-148a, mmu-mir-150, mmu-mir-1668, mmu-mir-1839, mmu-mir-1902, mmu-mir-1907, mmu-mir-191, mmu-mir-1929, mmu-mir-1933, mmu-mir-1938, mmu-mir-1942, mmu-mir-1943, mmu-mir-1949, mmu-mir-1982, mmu-mir-207, mmu-mir-210, mmu-mir-211, mmu-mir-2139, mmu-mir-23a, mmu-mir-24-2, mmu-mir-26a-2, mmu-mir-27a,
mmu-mir-290a, mmu-mir-291a, mmu-mir-291b, mmu-mir-292a, mmu-mir-293, mmu-mir-294, mmu-mir-295, mmu-mir-302a, mmu-mir-302b, mmu-mir-302c, mmu-mir-302d, mmu-mir-3061, mmu-mir-3062, mmu-mir-3064, mmu-mir-3075, mmu-mir-3076, mmu-mir-3084-2, mmu-mir-3087, mmu-mir-30c-1, mmu-mir-30e, mmu-mir-31, mmu-mir-3102, mmu-mir-3108, mmu-mir-3109, mmu-mir-320,
mmu-mir-330, mmu-mir-339, mmu-mir-3473g, mmu-mir-3535, mmu-mir-3569, mmu-mir-3618, mmu-mir-367, mmu-mir-378a, mmu-mir-425, mmu-mir-466q, mmu-mir-491, mmu-mir-5098, mmu-mir-5106, mmu-mir-5114, mmu-mir-5122, mmu-mir-5123, mmu-mir-5128, mmu-mir-5130, mmu-mir-5131, mmu-mir-546, mmu-mir-5616, mmu-mir-5619, mmu-mir-6371, mmu-mir-6374, mmu-mir-6400,
mmu-mir-6403, mmu-mir-6407, mmu-mir-687, mmu-mir-6898, mmu-mir-6905, mmu-mir-6909, mmu-mir-6917, mmu-mir-692-1, mmu-mir-6920, mmu-mir-6921, mmu-mir-6922, mmu-mir-6926, mmu-mir-693, mmu-mir-6930, mmu-mir-6945, mmu-mir-6951, mmu-mir-6963, mmu-mir-6968, mmu-mir-6989, mmu-mir-6990, mmu-mir-6993, mmu-mir-6996, mmu-mir-6997, mmu-mir-6998, mmu-mir-6999,
mmu-mir-700, mmu-mir-7009, mmu-mir-7015, mmu-mir-7022, mmu-mir-7026, mmu-mir-7034, mmu-mir-7036b, mmu-mir-7041, mmu-mir-7065, mmu-mir-7068, mmu-mir-7071, mmu-mir-7074, mmu-mir-7077, mmu-mir-7078, mmu-mir-7079, mmu-mir-7090, mmu-mir-7091, mmu-mir-7115, mmu-mir-7214, mmu-mir-7219, mmu-mir-7225, mmu-mir-7238, mmu-mir-7648, mmu-mir-7650, mmu-mir-7655,
mmu-mir-7670, mmu-mir-7675, mmu-mir-7677, mmu-mir-7682, mmu-mir-7687, mmu-mir-8097, mmu-mir-8107, mmu-mir-8108, mmu-mir-8114, mmu-mir-92b, mmu-mir-99b
